# IL-2 signaling

Organism: Homo sapiens
Source: INOH, ConsensusPathDB

Genes (7):
- IL2RA (interleukin 2 receptor subunit alpha)
- IL2RB (interleukin 2 receptor subunit beta)
- IL2RG (interleukin 2 receptor subunit gamma)
- JAK1 (Janus kinase 1)
- JAK3 (Janus kinase 3)
- STAT5A (signal transducer and activator of transcription 5A)
- STAT5B (signal transducer and activator of transcription 5B)
